Organism: Rattus norvegicus
Source: miEAA, miRWalk GO mature

microRNAs (6):
rno-miR-15b-5p, rno-miR-16-5p, rno-miR-195-5p, rno-miR-214-3p, rno-miR-290, rno-miR-322-5p

microRNA set: GO0006184 gtp catabolic process
